Transcription factor: IKZF2 (IKAROS family zinc finger 2)
Species: Homo sapiens
Database: ChEA3 tissue library, endocrine glands
Content: genes co-expressed with the factor in samples of this tissue

Co-expressed genes (300):
LRP4, NAV2, TRPC5, HEG1, DOCK3, ST3GAL5, MAP3K1, AFF1, TENM1, STK32A, PARP14, NIPAL3, OCLN, ATP11A, ST6GAL2, SNX1, RP11-248J23.7, MCTP2, NANOGP4, SHROOM4, LRIG3, LRBA, ATP13A4, SNX25, LONRF2,
CCDC187, PTPRM, AC026348.1, TRAK2, FRMD3, KIAA1217, CYSLTR2, MKRN5P, ZNF486, UNC5C, LMO3, RAPGEF3, SIPA1L2, AFDN, ADAMTS9, TRANK1, BOC, RNF146, DOCK9, ESYT3, PLPP3, TNIK, PKP4, MACF1, DPRXP7,
TANC1, SPTLC3, NT5C2, HYDIN2, CC2D2B, RP11-688H10.1, ST3GAL1, RP11-342L8.2, NTRK2, B3GAT1, PPP1R21, CDCA4P1, DOP1A, FARP1, GPCPD1, LRRK2, RP1-161N10.1, PRDM1, CCND2, EPHA4, APLP2, CFAP44, RALGAPA2, DDX3P1, KDM4C,
CARNS1, ITGA9, BAZ2B, FBN3, BNIP3P30, CCT4P2, SH3BGRL2, EFCAB13, OR10AD1, MNMIP1, MAOA, SPTAN1, CPLANE1, CPVL, PLXNB1, MTHFR, UACA, DMTF1, TMEM243, CLIP4, NKTR, SLIT1, CUBN, JCAD, ITSN2,
PCM1, CIAPIN1P, OLFM5P, ATP5MKP1, OR52B6, MYO5C, SFTA3, UTRN, PDE8B, TMC6, SORL1, NPNT, BNIP3P16, DAPK2, KRTAP5-11, CGNL1, GLCCI1, NBAS, GOLGA8B, ZNF676, PTPRG, PATJ, ACP6, RP13-266I11.1, RAB27A,
RHOU, PTPN13, FAM20A, SPRY1, RP13-36G14.3, RP11-403I13.10, RBMS2, RAP1AP, DUXB, RP11-201O14.2, PLEKHG1, MAPK14, NOD1, NDUFB4P6, FYN, NPHP4, PDE5A, PIWIL1, PARP4, DOCK11, EPS8, PHB1P6, GOLGB1, RP11-530N7.2, EGFEM1P,
FAM184A, PAK1, GOLGA8A, ZNF354B, HDAC1P2, PPL, KAT6B, ZNF532, COL4A3, PCDH1, NYNRIN, PLXNA4, NDUFB10P2, FMNL2, ZNF84, ARNT2, DHRS3, NONOP2, FLT1, FSCN2, LCA5, DUOX1, SETD5, ENTPD1, AC104058.1,
SLC2A3P2, MPZL2, LDLRAD4, ACVR1, AP000769.1, NKX2-1, SLC39A10, ADGRF5, DUOXA1, PLXNA2, CHD4, CTC-493P15.2, SULF1, GRHL2, FZD1, KCNK5, RIMBP2, CHN2, RP11-354B3.1, BMP2KL, TOP2B, RP11-317B17.4, DSP, STXBP6, ANKS6,
AC136896.2, TSHR, RP11-255H23.2, POLR3DP1, HLA-DPB2, RP11-511H9.3, CHD6, ST6GALNAC3, AKAP13, WDR86, COL14A1, ABAT, DDX17, SLIT3, ALG13, MTR, RP1-3E10.2, MTMR7, OR52B5P, FSCN1P1, BICD1, NELL2, LONP2, POGZ, STIM1,
RP11-231N9.1, RP11-677M14.6, TLE3, RP11-550A18.1, RNF144B, RRBP1, DRC11, SATB1, RP11-848G14.5, RGPD6, RXRG, CFLAR, ERCC6, ALPK1, RP11-437B10.1, PTK2B, DCAF8, ZNF772, GTF2I, ZNF727, MAGI3, ZNF91, SSBP2, PDZRN4, LRP5L,
AC005042.2, ASAP2, RUFY3, C2CD5, HIP1, ESR1, RELCH, OR7E13P, GABRB2, PBX1, TRAK1, TARBP1, RP11-114N19.5, SALL1, AC084290.2, RGL3, SAMD12, NBEA, PIEZO2, ARID1B, COL4A5, MBOAT1, FCHO2, CERS4, VPS13D,
MTCL2, RHOT1P1, PHB1P2, PTPN21, ERBB2, PCED1CP, ZNF300P1, TCERG1L, RP11-255H23.5, SORT1, ALK, CTNND1, PCDHGB9P, MARF1, BLTP1, KIF13A, DUOX2, RP11-602M11.4, DTNA, OLFML2A, RP11-629O1.3, KANK1, GLG1, BBS9, ALS2CL
